KYO-1
Homo sapiens, Enrichr library DepMap CRISPR GeneDependency CellLines 2023

Set type: genes whose CRISPR knockout reduces the fitness of a cancer cell line
Resource: https://depmap.org/

Genes (402):
A3GALT2 AARS2 ABHD15 ABL1 ACSL4 ADGRG1 AK2 AKIRIN1 ALX3 AMFR ANKRD52 ANKRD65 AOC3 APOM AQP10 ARHGEF5 ARPP19 ATP1B3 ATP2A3 ATP2B1 ATP5MC2 ATP5ME ATP5MG B4GALT3 BCR
BGLAP BLTP2 BMF C17orf58 CACNB3 CAD CAPN9 CARM1 CARS2 CCDC116 CCND3 CCT8L2 CDCA3 CDK13 CDK6 CEP131 CEP97 CFDP1 CIAO2A CIT CITED2 CLPB CLUH CMIP CMKLR1
CNOT9 CNTNAP3B COA3 COA5 COA7 COASY COQ2 COX10 COX11 COX18 COX4I1 COX5B COX6B1 COXFA4 CPAMD8 CPOX CRB2 CRLF3 CS CTAGE9 CTXN1 CUEDC2 CUTA CXCL2 CYB5B
CYC1 DACH1 DARS2 DAXX DCTN1 DDX28 DENND1C DENND2D DET1 DHRS13 DIAPH1 DLD DNAJA1 DNAJB12 DNAJB6 DNLZ DPY30 DUXA E2F3 EARS2 EED EFNA2 EIF4E2 ELMOD3 EMC6
ENSA EP300 EPC1 EPC2 ERAL1 EXTL2 FAAP100 FAM217B FAR1 FARS2 FASTKD5 FBXW4 FIBCD1 FLII GAB2 GALNS GAS1 GAS2L2 GATB GATC GDF1 GFI1B GFOD2 GGN GLB1L
GMNN GNL1 GOLGA8M GON4L GP1BB GPR45 GRIN1 GRSF1 H1-2 H2AC25 H2AC7 H2AC8 H2BC3 H3C7 HARS2 HDAC1 HDAC7 HEXIM1 HIF1AN HNRNPA2B1 HNRNPD HNRNPR HOXA11 HOXC10 HOXC5
HOXD13 HSD17B10 HSF1 IDH3A INTS10 IPMK IPPK IRS2 ISCA1 KATNB1 KCNA10 KIF27 KIF2C KIF7 KLF1 KLHL11 KLRC2 KMT2D KRT33A KRTAP4-3 KRTAP5-1 KRTAP9-6 LAMTOR4 LCE3A LCN15
LDB1 LGALS9B LIN9 LMO2 LRRC45 LUC7L2 MAFG MANF MAPK15 MARCHF6 MATN1 MCEE MED19 MED24 MEN1 METTL17 MICOS10 MIPEP MPV17L2 MRPL12 MRPL15 MRPL16 MRPL17 MRPL19 MRPL23
MRPL24 MRPL28 MRPL46 MRPL47 MRPL48 MRPL50 MRPL51 MRPL58 MRPS15 MRPS18B MRPS26 MRPS27 MRPS28 MRPS35 MRS2 MSRB1 MT1X MT2A MTA2 MTHFD1 MUS81 MYB MZF1 NAA30 NAMPT
NDEL1 NDUFA2 NDUFA6 NDUFA8 NDUFAF4 NDUFB11 NDUFB6 NDUFS2 NDUFS3 NDUFV2 NFE2L3 NFKBIE NFYA NIPBL NOA1 NUDT17 OAS3 OR1D5 OR2T2 OR2V2 OR4N2 OR5B3 OR7G2 OR9G1 OTOP2
PAGR1 PARD6G PARS2 PCDHB2 PCNX3 PDCD6 PDCD6IP PDCL PDE12 PEDS1 PET117 PEX1 PEX13 PEX6 PFKFB4 PHC1 PHF12 PIAS1 PIGC PLEKHM1 PPARGC1B PPCS PPL PRORP PSTK
PTMS PTP4A2 PTPN1 PTPN7 PTTG1 RAC3 RANBP1 RARS2 RBM10 RCC1L RCOR1 RERG REV1 REV3L RFK RHBDL1 RHOA RHPN1 RILPL1 RMI2 RMND1 RMND5A RNF146 RNF168 RP1
RPUSD4 RRAGA RRAGC SACS SBK1 SCAF1 SCNM1 SCO1 SDHB SEPHS2 SHARPIN SINHCAF SIRT7 SLAMF9 SLC25A38 SLC25A42 SLC27A5 SLC2A1 SLC31A1 SLC44A3 SLC4A7 SLC7A1 SLIRP SMARCA4 SNAP29
SOS1 SOX4 SPINT1 SPNS1 SREBF1 SRMS SSPN SSX3 STAT5B STRC SUPT7L SUZ12 SV2A SYNCRIP TADA1 TADA2B TAF5L TAF6L TAFAZZIN TAP1 TARBP2 TCERG1 TCF7L1 TDP1 TEKT2
TEPSIN TFB1M THOC6 TM2D1 TMEM107 TMEM50B TMX1 TMX2 TRAM2 TRIM61 TRIR TRMT10C TRUB2 TSFM TSLIG3B TSPAN1 TUBB2B TWF1 TWNK UBA6 UBAP2L UBE2H UBE2S UBR5 ULBP2
UMPS UQCR11 UQCRB USP19 VASP WASHC2C WDR26 XKR8 XTBD1 XXYLT1 YPEL1 YPEL3 YTHDF2 ZBTB45 ZCWPW2 ZEB2 ZFP36L2 ZFPM1 ZMYND8 ZNF143 ZNF273 ZNF417 ZNF428 ZNF687 ZNF692
ZNF793 ZZEF1
